GO term: calcium ion binding involved in regulation of presynaptic cytosolic calcium ion concentration
Species: Homo sapiens
Database: Gene Ontology annotations
Description: The directed change of presynaptic cytosolic free calcium ion concentration in the cytosol via the reversible binding of calcium ions to calcium-binding proteins in the cytosol thereby modulating the spatial and temporal dynamics of changes in presynaptic cytosolic calcium concentrations.
Identifier: GO:0099534
Synonyms: calcium ion binding involved in regulation of presynaptic cytosolic calcium levels; presynaptic calcium ion buffering; regulation of presynaptic cytosolic calcium ion concentration by calcium ion buffering
Parent terms: is a calcium ion binding
Aspect: molecular function
Evidence codes: IEA electronic annotation; ISS sequence or structural similarity

Genes annotated directly (2):
- CALB1 (calbindin 1): enables, IEA
- CALB2 (calbindin 2): enables, ISS; IEA
